autosomal recessive nonsyndromic deafness 25
Rattus norvegicus, Rat Genome Database disease ontology annotations

An autosomal recessive nonsyndromic deafness that is characterized by prelingual onset with moderate to profound, progressive hearing loss and has material basis in mutation in the GRXCR1 gene on chromosome 4p13.

Identifier: DOID:0110483
Synonyms: autosomal recessive deafness 25; AUTOSOMAL RECESSIVE NONSYNDROMIC HEARING LOSS 25; DFNB25
Parent terms: is a autosomal recessive nonsyndromic deafness
Evidence codes: ISO sequence orthology

Genes annotated directly (1):
- Grxcr1 (glutaredoxin and cysteine rich domain containing 1): ISO from OMIM; ISO from ClinVar PMID:16380907
